# gemfibrozil

Organism: Homo sapiens
Source: DrugCentral

Targets (6):
- CYP2C8 (cytochrome P450 family 2 subfamily C member 8): pKi 5.74; enzyme
- CYP2C9 (cytochrome P450 family 2 subfamily C member 9): pKi 4.523; enzyme
- TTR (transthyretin): pKd 7; secreted
- CISD1 (CDGSH iron sulfur domain 1): pKi 5.14; unclassified
- PPARA (peroxisome proliferator activated receptor alpha): agonist; mechanism of action; pEC50 4.23; nuclear hormone receptor
- LPL (lipoprotein lipase): enzyme
